microRNA set: CTD-3193K9.3
Species: Homo sapiens
Database: miEAA, NPInter mature

microRNAs (7):
hsa-miR-138-2-3p hsa-miR-149-3p hsa-miR-193b-3p hsa-miR-296-3p hsa-miR-3064-3p hsa-miR-485-3p hsa-miR-6504-3p
